# centrosome-templated microtubule nucleation

Organism: Sus scrofa
Source: Gene Ontology annotations
Aspect: biological process
Evidence codes: IBA biological aspect of ancestor; IEA electronic annotation

The 'de novo' formation of a microtubule, in which tubulin heterodimers form metastable oligomeric aggregates from the centrosome.

Genes annotated directly (2):
- CEP192 (centrosomal protein 192): involved in, IEA
- NIN (ninein): involved in, IBA

Identifier: GO:0090222
Parent terms: is a microtubule nucleation by microtubule organizing center
